Regulator: Ehf (ets homologous factor)
Species: Mus musculus
Database: RegNetwork

Targets (1):
- Nfkbiz (nuclear factor of kappa light polypeptide gene enhancer in B cells inhibitor, zeta)
